Organism: Homo sapiens
Source: Harmonizome dataset DGIdb Drug Targets 2026
Set type: drug
Association: protein-drug associations by data aggregation and curation
Measurement: association by data aggregation

Genes (7):
- AKT3 (AKT serine/threonine kinase 3)
- AKT2 (AKT serine/threonine kinase 2)
- AKT1 (AKT serine/threonine kinase 1)
- PTEN (phosphatase and tensin homolog)
- HRAS (HRas proto-oncogene, GTPase)
- BRAF (B-Raf proto-oncogene, serine/threonine kinase)
- PIK3CA (phosphatidylinositol-4,5-bisphosphate 3-kinase catalytic subunit alpha)

Set: UPROSERTIB
Link: https://dgidb.org/results?searchType=drug&searchTerms=UPROSERTIB
